pentose-phosphate shunt, oxidative branch
Homo sapiens, Gene Ontology annotations

The branch of the pentose-phosphate shunt which involves the oxidation of glucose 6-P and produces ribulose 5-P, reduced NADP+ and carbon dioxide (CO2).

Identifier: GO:0009051
Synonyms: oxidative branch, pentose pathway; oxidative pentose phosphate pathway; pentose phosphate pathway, oxidative branch; pentose phosphate shunt, oxidative branch; pentose-phosphate pathway, oxidative branch
Parent terms: is a NADPH regeneration; is a carbohydrate derivative metabolic process; part of pentose-phosphate shunt
Aspect: biological process
Evidence codes: IBA biological aspect of ancestor; IDA direct assay; IEA electronic annotation; IMP mutant phenotype

Genes annotated directly (4):
- PGLS (6-phosphogluconolactonase): acts upstream of or within, IMP PMID:31586547 | involved in, IBA; IEA
- PGD (phosphogluconate dehydrogenase): acts upstream of or within, IMP PMID:31586547 | involved in, IDA PMID:3858849; IBA; IEA
- G6PD (glucose-6-phosphate dehydrogenase): involved in, IMP PMID:2420826; IBA; IEA
- H6PD (hexose-6-phosphate dehydrogenase/glucose 1-dehydrogenase): involved in, IMP PMID:18628520; IMP PMID:23132696; IBA
